resistance to chemicals: increased (echinocandin B)
Saccharomyces cerevisiae S288C, Saccharomyces Genome Database phenotype annotations

Parent terms: is a resistance to chemicals: increased

Genes whose perturbation gives this phenotype (1):
- PAA1 (polyamine acetyltransferase): null, classical genetics PMID:18628907
